# MMV006513

Organism: Homo sapiens
Source: Probes & Drugs

Targets (6):
- HT1: biochemical pActivity 5.17
- KMT2A (lysine methyltransferase 2A): biochemical pActivity 4.3
- LMGT2: biochemical pActivity 5.17
- POLB (DNA polymerase beta): biochemical pActivity 4.9
- RAD52 (RAD52 DNA repair protein): biochemical pActivity 5.85
- SLC2A1 (solute carrier family 2 member 1): biochemical pActivity 5.17
